# replication fork processing (GO:0031297)

Organism: Saccharomyces cerevisiae
Source: YeastEnrichr library GO Biological Process 2018
Set type: genes annotated to a Gene Ontology biological process

Genes (11):
MMS1, SGS1, RTT101, MMS4, DNA2, GLC7, MHF2, MMS22, PIF1, RRM3, MHF1
